GO term: cytoplasmic ribonucleoprotein granule
Species: Caenorhabditis elegans
Database: Gene Ontology annotations
Description: A ribonucleoprotein granule located in the cytoplasm.
Identifier: GO:0036464
Parent terms: is a ribonucleoprotein granule; part of cytoplasm
Child terms with annotated genes: P-body (31); cytoplasmic stress granule (24); P granule (99); cytoplasmic U snRNP body (1); mutator focus (8)
Aspect: cellular component
Evidence codes: IBA biological aspect of ancestor; IDA direct assay; IEA electronic annotation

Genes annotated directly (3):
- hrde-1 (Argonaute protein hrde-1): is active in, IBA | located in, IEA
- ifet-1 (Translational repressor ifet-1): located in, IEA
- oma-1 (CCCH-type zinc finger protein oma-1): located in, IDA PMID:25261697

Genes annotated directly: is active in, IBA (25):
- wago-4 (Argonaute protein wago-4)
- sago-2 (Piwi domain-containing protein)
- alg-4 (Putative protein tag-76)
- Y51H4A.13 (RNase NYN domain-containing protein)
- Y24D9B.1 (RNase NYN domain-containing protein)
- ergo-1 (Piwi domain-containing protein;Piwi-like protein ergo-1)
- Y59E9AR.8 (RNase NYN domain-containing protein)
- nyn-3 (RNase NYN domain-containing protein)
- csr-1 (Piwi domain-containing protein)
- sago-1 (Piwi-like protein)
- alg-3 (Argonaute (plant)-Like Gene)
- ppw-2 (Piwi domain-containing protein)
- alg-1 (Protein argonaute-1)
- rege-1 (Endoribonuclease rege-1)
- alg-2 (Protein argonaute-1)
- ppw-1 (Piwi domain-containing protein)
- wago-5 (Piwi-like protein)
- wago-1 (Argonaute protein wago-1)
- Y59E9AR.2 (RNase NYN domain-containing protein)
- rde-1 (Piwi domain-containing protein)
- wago-10 (PAZ domain-containing protein)
- alg-5 (Protein argonaute-2)
- nrde-3 (Nuclear RNAi defective-3 protein)
- rde-8 (RNase NYN domain-containing protein)
- mps-1 (MiRP K channel accessory Subunit)

Further genes annotated to more specific terms (132):
ain-1, asd-2, atx-2, B0511.6, C35D6.4, C46F11.4, car-1, casc-3, ccch-1, ccch-2, ccch-5, ccf-1, cgh-1, cid-1, dcap-1, dcap-2, dcs-1, dct-13, ddx-10, ddx-17, ddx-19, ddx-23, ddx-27, ddx-46, deps-1,
disl-2, dpf-3, drh-3, edc-3, edc-4, ego-1, eif-4A3, F33D11.10, F38C2.7, F57B9.3, fbf-2, gld-1, gld-2, gld-3, gld-4, glh-1, glh-2, glh-3, glh-4, gls-1, gtbp-1, H20J04.4, hpo-40, ife-1, ife-2,
inf-1, K07A1.15, laf-1, larp-1, larp-5, let-711, lin-41, lsm-1, lsm-3, lsm-4, lsm-6, mbk-2, meg-1, meg-2, meg-3, meg-4, mel-46, mex-1, mex-3, mex-5, mex-6, moe-3, mut-14, mut-15, mut-16,
mut-7, nhl-2, npp-10, ntl-2.2, ntl-3, ntl-9, oma-2, paa-1, pab-1, pab-2, pan-1, panl-2, panl-3, par-1, par-3, par-6, parn-1, patr-1, pgl-1, pgl-2, pgl-3, pid-4, pid-5, pie-1, plp-1,
pos-1, pqn-59, prg-1, puf-5, puf-8, rde-12, rde-2, rde-3, rle-1, rnp-9, sacy-1, sir-2.4, snr-1, snr-3, snr-6, snr-7, spn-4, ssb-1, stau-1, T07F10.3, T26G10.1, tag-250, tiar-1, tiar-2, vbh-1,
Y116A8C.19, Y116A8C.20, Y54G11A.3, Y60A9.3, Y94H6A.5, ZK512.2, ZK686.2
